Disease: autosomal recessive proximal renal tubular acidosis
Species: Homo sapiens
Database: Rat Genome Database disease ontology annotations
Description: A renal tubular transport disease characterized by an isolated defect in the proximal tubule leading to the decreased reabsorption of bicarbonate and consequentially to urinary bicarbonate wastage.
Identifier: DOID:0061167
Parent terms: is a autosomal recessive disease; is a proximal renal tubular acidosis
Evidence codes: IAGP association of genotype and phenotype

Genes annotated directly (2):
- SLC44A4 (solute carrier family 44 member 4): IAGP from ClinVar PMID:25741868
- SLC4A4 (solute carrier family 4 member 4): IAGP from ClinVar; IAGP from ClinVar PMID:18658147; IAGP from ClinVar PMID:25741868; 1 more
